Organism: Homo sapiens
Source: ChEA3 tissue library, prostate
Content: genes co-expressed with the factor in samples of this tissue

Co-expressed genes (300):
EPS15 DNAJC16 ZYG11B ZZZ3 ZMYM6 S100PBP SNIP1 ZFYVE9 RBMXL1 EYA3 SFPQ GDAP2 RLF TM2D1 MYSM1 AKR7L FGGY EFCAB7 MASP2 CLCC1 GPBP1L1 OTUD3 TRIM33 TUT4 SYDE2
DCDC2B ZMYM4 SEPTIN14 PHACTR4 AGO1 FPGT-TNNI3K SLFNL1 RP11-486B10.4 EFCAB14 MACO1 SPATA6 ZNF697 GMEB1 FBXO42 OPRD1 PRPF38A USP33 DHDDS RP11-386I23.1 EVI5 CDC14A NSUN4 SPAG17 CEPT1 OMA1
DNAI4 TSSK3 PUM1 MORN1 PAFAH2 SLC5A9 CSMD2 RHD SRSF4 ANKRD13C SPATA1 TRIM62 MCOLN2 PTBP2 DFFB ZBTB40 RSPO1 BCL2L15 RSBN1 MDS2 NOL9 ANKRD13C-DT RSRP1 TTC39A AK9
RBM15 SGIP1 CCDC28B HIPK1 SLC35E2A FAM229A FMO5 USP48 RAB42 ARID1A RNPC3 LURAP1 ZSWIM5 DDI2 MKNK1 MTF2 AGMAT STPG1 RP11-345P4.6 EEIG2 RP11-767N6.2 GOLGA2P11 ST8SIA5 AMY2B TCEANC2
CFAP74 RP5-864K19.6 TTLL7 COL24A1 RP5-1052I5.2 TTC34 CFAP276 CLCN6 BMP8A RAVER2 GJA9 CCDC17 DRAXIN ST7L IL23R RPS15AP10 EPB41 MAS1 AK5 SYT6 SLC30A2 CCDC163 ZFP69B PLPPR4 LIN28A
KCNA2 SLC1A7 USP24 SLC30A7 RP11-490K7.4 KCNA3 ZFP69 SLC24A2 TMEM236 PLA2G5 SLC45A1 TRMT13 AC090154.1 SRSF10 HNRNPA1P68 RP11-58A11.2 GFI1 RHBDL2 TSLIG1 PDIK1L HNRNPR DYNLT4 ST3GAL3 ARMH1 SLC16A4
AC008914.1 DMAP1 EIF4G3 FAAHP1 HMGB3P9 ZSCAN20 RP11-231P20.2 TMEM167B RPL21P135 IQCC SLC25A34 FAM110D ZNF326 ARSG ERICH3 TEX38 GPR157 TLCD4-RWDD3 ZNF436 CFAP57 RP4-635E18.9 RP11-44F14.1 CIROZ ZMYND12 AMIGO1
UBXN10 FPGT RP11-570L14.1 CHRM5 TAL1 TNNI3K CYP4Z1 WNT4 LEPR CTRC PTPN22 NPPA TFAP2E ANGPTL7 FAM167B SYPL2 EXTL1 CPLANE2 ANGPTL3 GPR61 MOB3C TRIT1 A1BG GPHRB RP4-740C4.5
DISP3 SLC35A3 DIO1 PPM1J PALMD RHBG PYHIN1 HCRTR1 CD101 TEKT2 RP11-244H3.4 FTH1P1 PLA2G2D ZNF527 CROCCP3 AKR7A3 PRDM2 MOGAT3 KIF1B PRDM16 FUBP1 AZIN2 FBXO48 ZNF644 STX12
PNRC2 BMP8B PERM1 PRKAA2 OSCP1 HP1BP3 SHISAL2A RP11-201O14.1 CASP9 AGO3 ST6GALNAC3 CFAP107 ANO7L1 GBP5 AJAP1 MAGI3 OSBPL9 ELOCP19 SMIM1 RHCE CCDC30 CALML6 KLHL27 ANKRD42 AL365202.1
AC000367.1 RP11-454F8.2 ZMYM1 GRIK3 KAZN CATSPERB FAM76A DMBX1 INPP5B GIPC2 SRRM1 SLC2A3P2 MMEL1 BEST4 ZNF684 TNFRSF9 ZNF691 ZNF362 CA6 AC008759.1 IARS2P1 ADORA3 CCL16 ATG4C DIRAS3
C1QTNF12 TBX15 HDIP1 STXBP3 KIF17 ALG14 IAPP CFAP221 DDX20 UQCRHL ATXN7L2 WWOX RGR MTMR9LP RP11-275F13.3 RP11-465B22.3 PPIEL ERMAP TMIGD3 TRAPPC3L RPL5P4 C1orf159 RWDD3 FOXO6 GALR1

Transcription factor: FOXJ3 (forkhead box J3)
